Organism: Mus musculus
Source: Gene Ontology annotations
Aspect: biological process
Evidence codes: IBA biological aspect of ancestor; IEA electronic annotation; IMP mutant phenotype; ISO sequence orthology; ISS sequence or structural similarity

Genes annotated directly (4):
- Add1 (adducin 1): involved in, IMP PMID:25978380; IBA; ISO
- Akap11 (A kinase anchor protein 11): involved in, ISO
- Dicer1 (dicer 1, ribonuclease type III): involved in, ISO
- Proc (protein C): involved in, ISS; ISO

Genes annotated directly: involved in, IEA; ISO (4):
- Cldn5 (claudin 5)
- S1pr2 (sphingosine-1-phosphate receptor 2)
- Cdh5 (cadherin 5)
- F11r (F11 receptor)

GO term: positive regulation of establishment of endothelial barrier
Any process that activates or increases the frequency, rate or extent of establishment of endothelial barrier.
Identifier: GO:1903142
Synonyms: up regulation of establishment of endothelial barrier; up-regulation of establishment of endothelial barrier; upregulation of establishment of endothelial barrier
Parent terms: is a positive regulation of endothelial cell development; is a regulation of establishment of endothelial barrier
Regulates: positively regulates establishment of endothelial barrier
